Relations of Homo sapiens GDPD2 in curated interaction databases, through Pathway Commons

GDPD2 interacts with ATP5F1C (IntAct/BioGRID/HPRD) [PMID 16169070]; DRD2 (IntAct/BioGRID) [PMID 28298427]; FRA10AC1 (IntAct/BioGRID/HPRD) [PMID 16169070]; HEXD (IntAct/BioGRID/HPRD) [PMID 16169070]; SGSM2 (IntAct/BioGRID/HPRD) [PMID 16169070].